# Glycine, serine and threonine metabolism

Organism: Saccharomyces cerevisiae
Source: YeastEnrichr library KEGG 2019
Set type: genes taking part in a curated pathway

Genes (30):
GPM2, TDA10, SER33, DSD1, GLY1, ILV1, LPD1, CYS3, SER2, TRP5, IRC15, THR4, CHO1, THR1, SER3, GPM1, GCV3, AGX1, HEM1, HOM2, CHA1, SER1, HOM6, GCV2, CYS4,
SHM2, HOM3, SHM1, GPM3, GCV1
